TG(16:0/20:5(5Z,8Z,11Z,14Z,17Z)/20:5(5Z,8Z,11Z,14Z,17Z))
Homo sapiens, Harmonizome dataset HMDB Metabolites of Enzymes

Link: http://www.hmdb.ca/metabolites/HMDB44581
Set type: metabolite
Association: protein-metabolite associations by manual literature curation
Measurement: association by literature curation

Genes (34):
- CPT2 (carnitine palmitoyltransferase 2)
- CETP (cholesteryl ester transfer protein)
- APOC3 (apolipoprotein C3)
- CPT1A (carnitine palmitoyltransferase 1A)
- CES1 (carboxylesterase 1)
- LIPE (lipase E, hormone sensitive type)
- P4HB (prolyl 4-hydroxylase subunit beta)
- PNPLA3 (patatin like domain 3, 1-acylglycerol-3-phosphate O-acyltransferase)
- CPT1B (carnitine palmitoyltransferase 1B)
- APOA4 (apolipoprotein A4)
- PNPLA4 (patatin like domain 4, phospholipase and triacylglycerol lipase)
- DGAT2 (diacylglycerol O-acyltransferase 2)
- LIPF (lipase F, gastric type)
- MGLL (monoglyceride lipase)
- MOGAT1 (monoacylglycerol O-acyltransferase 1)
- LIPG (lipase G, endothelial type)
- MTTP (microsomal triglyceride transfer protein)
- PLB1 (phospholipase B1)
- PNLIP (pancreatic lipase)
- CD36 (CD36 molecule (CD36 blood group))
- DGAT1 (diacylglycerol O-acyltransferase 1)
- APOA5 (apolipoprotein A5)
- LIPA (lipase A, lysosomal acid type)
- APOB (apolipoprotein B)
- LPL (lipoprotein lipase)
- CEL (carboxyl ester lipase)
- MOGAT2 (monoacylglycerol O-acyltransferase 2)
- SLC27A1 (solute carrier family 27 member 1)
- PNLIPRP2 (pancreatic lipase related protein 2 (gene/pseudogene))
- LIPC (lipase C, hepatic type)
- APOA1 (apolipoprotein A1)
- MOGAT3 (monoacylglycerol O-acyltransferase 3)
- PNLIPRP1 (pancreatic lipase related protein 1)
- APOE (apolipoprotein E)
